Transcription factor: IRF1 (interferon regulatory factor 1)
Species: Homo sapiens
Database: ChEA3, Enrichr query co-occurrence library
Content: the 300 genes that most often appear with the factor in gene lists submitted for enrichment analysis

Co-occurring genes (297):
STAT1, CXCL10, GBP2, ICAM1, PSMB9, SEC14L2, NFKBIA, EGR1, IFIT3, FOS, TNFAIP3, SOCS3, ATF3, B2M, IFIT2, PSMB8, CCL2, IFITM3, ZFP36, IRF7, JUNB, JUN, BHLHE40, CCL5, ISG15,
PARP14, IFIH1, BIRC3, GADD45B, RSAD2, IFI35, CEBPB, GBP4, KLF6, CD74, ISG20, DUSP12, NFKBIZ, PARP9, IRF9, IFIT1, STAT3, BCL3, IER3, CDKN1A, UBE2L6, TXNIP, CD274, CTSS, KLF4,
XAF1, SAMD9L, RIGI, RTP4, TNFSF10, IFI44, IFITM1, STAT2, PSMB10, LGALS3BP, MX1, IRF8, IL1B, OASL, CD44, OAS2, MYC, CXCL2, SEC14L3, GBP3, DDIT4, GBP1, BST2, CEBPD, DUSP6,
GBP5, BTG2, HOOK2, AURKB, SGK1, SOCS1, DTX3L, PPP1R15A, NMI, THBS1, NAMPT, PLAUR, PARP12, NLRC5, TNFAIP2, TAPBP, LY6E, WARS1, DUSP5, IL6, NCOA3, PTGS2, NFKB1, C3, CASP1,
SP110, USP18, SLC38A1, ANXA1, BCL6, PXDN, CD83, MT2A, RELB, ZFP36L1, VIM, CMPK2, ETS1, TGM2, LONP1, ID2, HMOX1, SOD2, SERPINE1, EPSTI1, TNFRSF1B, MCL1, IFITM2, SDC4, DDR2,
CXCL1, LGALS13, SAMHD1, CSRNP1, NFKB2, BTG1, CASP4, UBA7, PSME2, CXCR4, MAP3K8, DDX60, PMAIP1, PHLDA1, FOSL2, MAFF, ITM2C, OAS3, KLF2, CSF1, GADD45A, PLSCR1, ID3, ADM, PSME1,
EGR2, CXCL8, TGFBI, LITAF, RGS2, CCND1, CD14, TNF, GCH1, MX2, IL7R, PLAU, LGALS3, TLR2, SRGN, ETS2, TIMP1, MYD88, IL15RA, SP100, PRDM1, FOSB, RHOB, HELZ2, PRNP,
APOL6, CCN1, IFI30, HBEGF, TRIM21, TRIB1, CCN2, LYN, ANXA2, ITGB2, SERPING1, TINAGL1, RNF213, VCAM1, S100A6, PML, CCND2, ID1, ZFP36L2, LGALS9, LAPTM5, TSC22D3, TOX4, CTSC, S100A10,
EMP1, PFKFB3, DLEC1, IFI27, NFIL3, NR4A1, PTGER4, IER2, OAS1, S100A4, VEGFA, TRAF3, HERC6, ZBP1, JAK2, FN1, HIF1A, PLEK, ZC3H12A, ARHGDIB, FASN, NR4A2, SLFN5, LRIG1, SLC15A3,
PDE4B, CITED2, LGALS1, PTPRC, CTDSP2, HSPB1, CSTB, CFLAR, NUPR1, FTH1, ACTB, XBP1P1, DHX58, RUNX1, GDF15, JUND, IFI44L, ZNFX1, FGL2, CXXC1, CD69, TENT5A, UPP1, CFB, EIF2AK2,
TNIP1, SMAD3, RAC2, CNTN1, AHNAK, TNFRSF1A, IL15, FOSL1, MAFB, S100A9, GRN, S100A8, NDRG1, TMEM140, EDN1, ALOX5AP, BATF2, DNPEP, IFI16, CCL4, KLF10, NOTCH1, SQSTM1, NFKBIE, SERPINB9,
IGFBP3, FCER1G, COTL1, LMNA, HCK, CXCL9, RNF19B, STX11, PLAAT4, LAP3, CORO1A, ERRFI1, CD38, DRAM1, CD40, IER5, TNC, COL1A1, SELL, ADGRE5, CAV1, IL32
